Organism: Homo sapiens
Source: GTRD 20.06 (part 5 of 7)
Method: at least one ChIP-seq meta-cluster of the factor in the promoter, -1000 to +100 bp from the transcription start site

Bound genes, continued:
MTCO1P45, GATA6, PRANCR, EMX1, RABIF, GTPBP3, ENSG00000273596, NR3C1, ENSG00000271538, SOX18, ENSG00000237265, XAGE3, UGGT1, ENSG00000227295, AL357078.1, LINC03065, LOC105370921, SH2D4A, ZW10, BATF2, NR2C2AP, MARCHF6, ADAM8, FAM20B, ARAF,
MOB3C, RN7SKP119, USP6, LMBRD2, BAIAP2, AL132857.1, CALCB, RHPN1, ECHDC3, NTMT1, ENSG00000214999, ZNF280A, ENSG00000237008, CD72, DYDC1, SPAG1, FMN2, EEF2KMT, DSCAM, SLC4A11, EFCAB14, LRIG3, RNPS1, KLHL30, NARF-AS2,
ZIM2-AS1, MIR4767, EZH1, TEKTIP1, PHOSPHO1, PLSCR1, RPL38, MYNN, PPP1R14B, ENSG00000259348, MTHFD2L, FBN2, PAPOLA, LINC01124, CHRNA7, BTRC, DSCC1, ILRUN, HRH3, SOCS5, HSD17B1, FOCAD, TCF15, TRAF3, DRC9,
SNX8, CAST, SRPRA, DSE, UNKL, RN7SL454P, PRTG, RNU6-925P, ENSG00000215909, CDK13, WDPCP, TSLP, ENSG00000244300, CDK3, MIRLET7I, DLC1, EI24, S100A2, ENSG00000120709, C6orf62, DRG2, HAND2-AS1, GEMIN2, AC145207.2, GATAD2A,
ZFP62, TXNRD2, ENSG00000265853, GCAT, ITPRIPL2, C1orf116, EDRF1-DT, FGF13, FZD3, COL6A4P1, CCM2L, MSH2, SLC25A24, CCDC120, MED9, AC005224.1, CCR10, NPW, PAM, ENSG00000106540, RHBDD3, AL132711.1, YIPF3, ORC4, ARB2A,
ENSG00000119812, BUD23, ENSG00000225173, OPA1, DNLZ, RSPRY1, POFUT4, ST8SIA5-DT, FAM241A, SHOC1, ADAM3A, ETF1, LRRC74A, H3-3A, CSNK2A2, FZD9, CFAP298, PXN, DPYSL3, COBL, AF106564.1, PPP3R1, PABPC1, DERL2, NAGK,
EBF4, AL359232.1, LOC729732, SAP130, PLEKHG6, RAB11FIP3, MINCR, OTULIN-DT, STX16-NPEPL1, PRMT1, TMEM139, FAM229A, AC127496.5, SERINC4, EIF4E1B, PGM2, GCSIR, BTN2A2, SRF, DNAJC8, PEX3, RAB4A-AS1, KIF17, SPIN4, AL592464.2,
HLA-C, SF3A1, MESP2, NECTIN1, NAA50P2, ENSG00000283065, POMK, TASOR, FEN1, TXLNA, ELK1P1, RALGAPA2, HMSD, LINC00620, ALPK3, DCUN1D1, SLC37A3, GNAO1, C6orf52, TARBP1, LOC100129434, ENSG00000279212, AC015712.1, B4GALT2, ATP2B2,
ENSG00000236677, WDR41, RHOV, ARL5C, FJX1, POLR2B, PRRX2, ENSG00000179082, GALE, TCEA2, ZNF319, TSTD1, ENSG00000270533, NOP2, TSPAN32, HDAC6, ENSG00000233396, PI4K2B, ATF1, MAGEA1, PTGER2, ENSG00000272384, ACIN1, EXPH5, TBC1D9,
CCM2, ENSG00000236269, GRK5, FGD5-AS1, C11orf98, ACAP3, NCCRP1, COPS9, AL157888.1, XPOTP1, SLC16A14P1, MIR153-1, VPS11, FRYL, LMAN2L, BAX, MLXIPL, MAD2L2, SEZ6L2, ID3, ALDH3A2, METTL16, AP000879.2, TMEM101, XRCC5,
NCOA7, SLC9A2, ENSG00000255293, AP000640.1, KRT18P48, ZSCAN16-AS1, MMAB, GANC, RRP1B, PPP1R21, ATP2B1-AS1, STIM1-AS1, BPGM, ENSG00000254779, BZW1-AS1, DENND1C, SLC35D2, TAF4, PURG, AC004257.1, TPR, HYDIN, RBM4, CEP104, TANGO2,
VPS16, LINC00667, LMLN, ENSG00000280607, KCNN1, TBR1, ZKSCAN1, TRBV7-9, CTXN1, LOC105378933, CCDC39-AS1, FCMR, NRM, ENSG00000182057, OXSM, KHDRBS3, STARD6, ENSG00000274086, TYW1B, AREG, RSPH14, MIR3150A, CDK2AP2, FBXO4, HMG20B,
NUDT3, OCEL1, ELMO1, CEPT1, PKIA, AC026803.2, CNPY1, TBC1D16, SMG1, ENSG00000267416, NAB1P1, VPS13B, PTENP1, COMTD1, ENSG00000267475, ENSG00000269181, HAPSTR1, PDPR, LACC1, RNVU1-1, NOL4, NUMA1, ENSG00000260338, CD79A, MSL1,
MYZAP, CSE1L-DT, ESAM, ZP1, MICAL3, ENSG00000181222, TIMM29, AC010336.2, ASB6, RFC5, PRKG2, AKR1E2, ZSCAN30, NKIRAS1, AAAS, GET4, MAP7, ATPSCKMT, ODC1, AC022874.1, FBXL4, GNB2, ZFPL1, SMS, TMEM82,
AL158071.4, TAB1, PLA2G4D, STXBP3, AFAP1-AS1, AC024575.1, ATP6V1B1, ENSG00000281311, CLCN3, SNCB, GTF3A, SNRPB, AC064801.1, HOXD8, TRIM11-AS1, GHR, DSC2, RNA5SP85, AC121757.1, PET100, CALB1, KLF17, AKIRIN2, RPS14, AL161669.3,
ARFIP1, TLR5, CETN1, ACAD8, MAN2B2, NTN3, SCN9A, LINC00114, CASKIN2, AL109811.4, PRDM5, FXR1, ZFYVE19, MRPS35, ENSG00000233073, ENSG00000226445, ENSG00000165121, PAX9, ATP5MC2, COX6B1, MIR762HG, CTSV, PAH, SLC35A1, MINDY2,
ENSG00000232265, LOC105374524, ITGAE, TUBA1C, TUBGCP2, TAF6, AC007250.1, ABHD15, ENSG00000251161, RIBC1, TRIM45, ENSG00000242507, ST8SIA1, RBM25, ZNF391, FBLN7, NOC4L, EPHA7, RAN, ENSG00000239969, PRRT2, AL020997.2, PTBP2, KLK4, MIR3613,
GAR1-DT, ZRSR2, ETNPPL, LINC01271, ZNF229, RAB3B, RNF213-AS1, AC004817.3, LOC105369167, COL16A1, HERC1, CDIP1, DPH5-DT, MESD, KDM1B, ENSG00000272969, ACKR1, ENSG00000234457, ZNF497, LINC01347, C8G, CCDC183-AS1, TARS1, CSNK1E, MOSPD2,
HNRNPK, CILP, PAGE5, ENSG00000263293, COMMD6, CCL27, HTR5A, ENSG00000219682, PRKCG, FASTKD4, ZNF146, PLD2, CXorf49C, CENPK, INTS15, PDPR2P, ZNF596, ENSG00000223791, SNAPC1, C2orf42, RIPOR3, ENSG00000198948, GNGT1, TAF9B, OR10AE3P,
LINC01098, TBC1D10A, CCDC38, NPY, ENSG00000262539, TMEM273, ENSG00000243491, STX1A, ADAM17, VTRNA1-2, MT1HL1, AC000035.1, BPNT1, CYREN, ENSG00000260123, ENSG00000247311, SNHG12, ENSG00000225806, PARG, ZBED5, VIRMA-DT, GPRC5A, TLCD2, AL136141.1, AREL1,
PPARA, RASSF7, RPL41, TXNDC2, SNHG28, ENSG00000260657, HYI, PPP4R3B-DT, SH2B2, TPT1, SEC11A, C3orf80, ENSG00000233483, ARHGAP26, PRDM6, PPP2R3C, ENSG00000142539, MFF-DT, STXBP6, INHA, F2R, CTU2, ENSG00000229988, MEI1, HIGD2A,
VMP1, SCARB2, WDR3, MLANA, PHF12, ACVR1C, PHACTR2-AS1, MPDU1, SLC25A6, DCAF17, SNAPC5, AFDN, FRG1BP, JADE1, ENSG00000271727, CCNYL2, ENSG00000280302, MTM1, CEP85L, HDAC5, ATG101, ENSG00000271335, Y_RNA, ENSG00000279031, IP6K1,
RHCG, TMPO-AS1, FAM24B, SYPL2, CARHSP1, ENSG00000259799, NGFR, TWF1, KHDRBS2, CALD1, LHX1-DT, OLIG2, GOLPH3, ATP5MJ, RELB, CDC26, NUDT6, LINC00921, KCNMB3, SYCP2L, ZMPSTE24, ARHGAP12, AC073316.1, ACER3, ENSG00000130703,
PMEPA1, WDR81, WBP2, LOC105374796, OXSR1, AC103724.3, AC093520.1, TNPO1, ENSG00000235354, NANOS3, NXT1, AC027088.1, CDK1, LOC105374655, HOXB5, LINC00229, TCEAL9, PPP3CA-DT, ZNF354C, CHAF1A, PSME2, TRIM16, HTR1E, TTLL1, AP3M2,
ARL15, SYBU, ENSG00000257953, UTP4, RAB43, KCND3, VPS9D1-AS1, ABITRAM, RAVER1, LOC105377603, DENND10, AP001107.5, PRKCA, ENSG00000267640, HMCES, ANKRD24, MEAF6, SIPA1, EIF2S1, TRIM67, INTS9, TMEM126A, AP000936.1, ENSG00000268869, ENSG00000250385,
LOC100419928, UFD1-AS1, IQCH, DNAJC9, MTTP, RAB3IP-DT, RFESD, LRRC24, CPM, CRACD, HIF1A, SRSF9, DNTTIP1, DYNC1I1, MYL5, MRGBP, RPL32P30, FLVCR1-DT, BAG5, LINC02872, ENSG00000256984, PDIA5, MRPL46, RNF181, GPC1-AS1,
FNDC4, SEC22A, OIP5, WIPF2, TSPAN15, LYPLA1, NME9, INPP1, NPM1, JMJD7, DGLUCY, TSPAN9, ENSG00000260565, ATP6AP1-DT, PRKCQ, ASB7, LMAN1, RPL23AP79, MAP2, AC091133.3, SLC30A6, MRPS15, ENSG00000240790, RAB26, MIR3689A,
LPGAT1-AS1, ENSG00000183514, DCXR, ANK2, ENSG00000237130, CPED1, NCOA3, PHYHIPL, XPR1, MYO18B, SEC1P, FRMD6, GGT7, KLLN, WARS2, FAM234A, ENSG00000233703, MED13, SIKE1, SMARCE1, SETX, EAF2, TRMO, AC025287.2, LOC105376060,
RIPPLY3, PTCHD1, MCM4, SLC25A19, ENSG00000118976, SELENOO, YAP1, ITGA2B, HPS6, MAP3K21, MARS2, GLMP, RET, BEAN1, SOBP, AC008406.1, ENSG00000272888, NKTR, ENSG00000187695, TRIM9, ENSG00000267422, SDC3, ENSG00000260159, AC093503.1, KLHDC2,
EMC3, PRUNE2, SEPTIN12, HBA1, CT66, LOC124904478, CALML6, FBXL19, ZNF311, ENSG00000258311, ARHGAP45, C8orf82, CCDC8, SH2B1, ZSWIM7, ARL3, ZYG11A, ZNF816-ZNF321P, FOXL2, ENSG00000237074, PLCH1, TAMALIN, RNF34, AL365436.2, LMF1,
STT3A, GK5, MBP, ZNF367, MRTFB, ARHGEF33, MIR4479, AC020656.1, NR2F1-AS1, LINC01686, ENSG00000279590, ALG10B, ATP6V1G2, DYNLT1, CPQ, AMIGO2, OPRL1, ENSG00000272933, ATG4B, MINDY2-DT, FALEC, UNC45A, SYAP1, GNAO1-DT, NCOA1,
IFFO1, RPS25, SRPRB, MRTO4, STMP1, RMDN2, BTK, COCH, LOC105373974, ANTKMT, TTC7B, ICMT-DT, ETNK2, ENSG00000270607, AC055717.2, SLC38A10, AGPAT4, AL590787.1, RGS10, PRR19, MIR607, MYCBP2, APPL1, PHAF1, ELFN1-AS1,
ENSG00000259066, ELOVL7, ALKAL1, AC078929.1, LPIN1, DIO2, MDM2, NECAB3, KCTD3, NDRG4, ZSCAN9, RPSA, RALGPS2, MAP4K3, MOSPD3, NKX3-1, ENSG00000234233, AC009570.1, RABAC1, CCDC178, TMC4, CIMIP5, NUMBL, SCD, ACOT11,
PHOX2A, IL15, ZNF833P, PHIP, AL133467.2, TRIM69, PPIE, CFAP68, NPLOC4, SIGLEC15, DYNLL2, HEXIM2, STON2, ZNF324, MYLK3, ZNF551, PTPN2, ENSG00000249590, MBNL1, CBX5, DDX41, CTDSPL2, UBE2L3, ZNF280D, ENSG00000226755,
ANKRD12, UBE2F-SCLY, KAT2A, LOC124900430, PSMG4, SMPD4BP, CHTF18, SNX4, NPHP3-AS1, ENSG00000260156, GOLIM4, SMO, KNSTRN, ARHGEF25, GOLGA1, MIATNB, AL592494.2, MIR3189, CRYBG2, ALG10, CHKB, KREMEN2, Z97200.1, TMEM45A, ENSG00000234509,
DCTN6-DT, ENSG00000253981, ENSG00000257199, TDP2, EIF4A2, ZBTB40, INTS6L-AS1, GAB1, GABBR2, ENSG00000264345, TMEM17, METTL9, HES6, ZNF287, GCOM1, EHD2, TRBV28, PPIP5K2, RIOK2, LOC105371762, SCLY, PBX3, LINC01962, MCF2L2, PODXL2,
MRPS7, IPO9-AS1, PDE4DIPP6, OXA1L, C1orf21, THOC5, ENSG00000273249, AC009487.1, CCDC116, EIF4EBP3, ITFG2-AS1, AC015871.4, TMEM245, MYOD1, ENSG00000275646, UNC119, AC012456.2, TTC19, SCAP, ENSG00000268061, ANKRD33BP1, ZNF433-AS1, NCR3LG1, ENSG00000262633, LRRC8C,
ENSG00000233806, ENSG00000255145, STC2, SOX10, MED31, FRAT1, H2BP9, LSM14B, MECR, SNX19, NUAK2, DIPK1A, DENND1B, CPLANE1, MMP24OS, BICD2, AC100793.2, FMR1, GPR37L1, P2RX5, PITX3, ENSG00000255968, CNKSR2, ZNF189, ARHGEF12,
PSMD1, DNAJC10, PNPLA4, PRMT3, FXR2, MAP4K3-DT, CP, SGTB, C12orf60, ARL4D, ESRRG, LINC01391, LINC03235, ENSG00000272693, PPP2R2A, VAMP8, ENSG00000233203, UBA2, TSPAN31, PRSS47P, TGM2, KLF7, SNORC, PHF1, ZDHHC1,
BIRC3, EXD1, RP9P, AP4B1, WDHD1, TMEFF1, ENSG00000279691, BMPR1A, RNU6-169P, ENSG00000225975, TMX2, EIF2S2, ENSG00000260403, CELF6, ARHGAP11B-DT, C9orf163, TNFSF9, IFT57, SETD6, HSPA4L, MGLL, ENSG00000267383, UGP2, MTHFR, GTPBP8,
GCLC, PROZ, CLASRP, PSMA8, RGS2, AC010333.3, CPSF1P1, DNPEP-AS1, LINC02864, DET1, ZNF517, THRAP3P1, HOXB-AS4, DUS3L, APEX1, RNU6-2, TRIM37, ENSG00000277583, AC010422.2, ENSG00000217862, AL365295.1, EXTL3-AS1, MPZL2, NXNL2, ZFYVE28,
VSTM2B-DT, C10orf88B, EGR3, SERTAD3, PRKCD, LINC02724, LTAP1, SLC25A3P1, KCNJ2-AS1, RAX, ZNF527, RNU6-1160P, ADGRF3, STX17, ENSG00000279791, AC091271.1, GRM1, USP16, ENSG00000237782, MRPS5, GLG1, CEMIP, CZIB, PEA15, TM7SF3,
TMEM115, PCGF5, KBTBD4, CDK10, MEIS1, LPCAT3, PYGO2, SLC38A9, NFIB-AS1, OSGIN1, BRF2, PLS1, CCNF, PTOV1-AS1, ENSG00000235944, LAPTM5, NKAPP1, LINC02268, WTIP, DBNL, AC012306.2, CPEB2-DT, AC125613.1, DUT, CHI3L2,
ZNF850, PPP2R5CP, IRF8, MCTS2, MIR760, ENSG00000159216, RN7SL552P, GADD45B, GALM, NAAA, ZNF571-AS1, TCF12, STARD3NL, ENSG00000281501, SLFN12L, RPL23AP5, PCNX3, SH3BP1, SLC25A26, TMED8, GGT6, APBA2, ZFAND3-DT, GNG7, SPA17,
MTF2, R3HDM2, AC011495.3, SOX1, AP000769.2, ZNF566-AS1, DDX46, ENTPD4, RGMA, PNISR, NAGLU, OPRD1, ARL8A, NUBP1, LIPT1, ENO1, MRPS16, RBM48, FRA10AC1, AC010336.3, ST6GAL1, GAA, ZNF280B, MGC16275, STAB1,
CD300A, AC005618.1, ZNF48, TOR1A, PRKAR2A, WWC1, TMEM177, INSR, ZNF530, KCNN4, SMIM19, ENSG00000250771, ABCC5-AS1, SPATA13, CALM1, SHPK, CDC37, ENSG00000228404, DHODH, FABP3, AC092119.2, KCNJ11, PPIC, MKLN1-AS, EFNA4-EFNA3,
GGA1, PHACTR4, ENSG00000243479, ENSG00000145391, INCA1, POU2F3, DDX31, BARHL2, MORN5, TMED9, AC129492.2, LAMA5-AS1, CCND1, BMP1, KCNJ6, OXTR, GGTA1, ST13, ENSG00000267312, FOXL2NB, ENSG00000186448, MIR3661, ENSG00000267852, RHOBTB3, NES,
RNF157-AS1, NSMCE2, ADAMTS7, CDC20B, ENSG00000239911, RBSN, RPS6KA5, STX3, TRPC6, GADD45A, FGF23, MIR4733, DCUN1D2, DNAJC27-AS1, TSPYL5, ENSG00000180385, ENSG00000279602, KIF21B, AL390860.1, EPHX4, NUDT14, DNAJB13, KIAA1549, ENSG00000248050, CDCA5,
ENSG00000280035, DNAJC4, COQ8B, ENSG00000257341, SYNE3-AS1, EOLA1, ENSG00000231920, RAMAC, TFIP11, ZNF649, EMX2, ANKRD20A5P, STK32B, ABCA5, CCER1, LINC01629, KIAA0232, ASPA, JMJD7-PLA2G4B, USP2-AS1, MYCBP, NUSAP1, KRABD1, PSEN2, TMOD3,
EPC1-AS1, ENSG00000274823, PCCB, FOXO3, SESN2, REV1, INGX, NEUROG2, RPS16, DNAJC7, GAB2, LOC388282, UTP14A, AC008753.2, PARD6B, ENSG00000275294, FBLN2, ROPN1L, NHSL3, MARCHF10, DIP2A, ENSG00000271855, TFAP4, MOCOS, SLC34A1,
COX15, GALT, PALMD, VCF2, RPS13, ZDHHC8, ACAD10, ENSG00000261514, ENSG00000264116, LRRC51, SMG5, ORC1, CHRM3, ZDHHC6, ENSG00000277511, AC027307.1, ZNF26, KCTD11, HMCN1, RPL39L, ENSG00000249249, ZDHHC2, GSS, AVP, PEX7,
FGFRL1, NIBAN2, TUBE1, SLC7A1, ZNF675, ENSG00000283233, CAPZB, GATM, LZTS1, LOC124903670, CRYZL1, MAP2K3, CR2, ENSG00000267188, AZU1, PCDH12, ZNF414, ZXDB, ENSG00000260274, ENSG00000272556, FKTN, CASP9, NUDT16L1, BRD3OS, PWP1,
ENSG00000235237, AL121917.2, CRTAP, SLC27A1, SERPINB1, BICRA, THAP7, REX1BD, PGAP3, LIMD2, TMEM127, AC005329.3, LINC00879, CTDNEP1, PRRC2A, ZNF250, CA5B, LRRC37A5P, NUFIP1, LINC03143, CXCL5, RPL15, DYDC2, ZNF185, PSMD13,
KRABD5, ENSG00000254481, LOC122526780, EIF1B, HNRNPA2B1, JUP, ENSG00000257094, MIR4696, DNAJC14, SH2D6, SRP14-DT, CDH15, MRPS30-DT, EML6, ACVR1, FBXW4, ZNF784, MRPL12, AC048341.2, C2orf69, ZER1, TWSG1, LIMCH1, MSC-AS1, ATP8A1,
EMC10, TFAP2A, BMP4, KIAA1191, ZNF256, AC099524.1, AGO1, RNF130, PIH1D2, POLN, DPY19L3-DT, RORA-AS1, NUP155, TMEM9, ACCSL, UBE2F, CD93, CREBL2, GPR146, ENSG00000258990, PRAG1, CARS2, PSMA3-AS1, DUSP15, AXDND1,
FKRP, VRK3, BTBD2, TCF23, ERI3, ZBED4, MUS81, CFP, VDAC3, PHLDB2, TMED7-TICAM2, ENSG00000141979, LGALS1, MID2, HERPUD2-AS1, SYT15, ANKRD13D, DPEP2, IFT56, AC120024.1, CYP20A1, GOLGA2, ENSG00000256167, AC015802.1, THBS2,
UBE2Q2P13, LNCMB2, C11orf65, DUS2, SNX24, ENSG00000215237, ZDHHC3, CFAP97, EN2-DT, ENSG00000232480, EML1, MEF2D, PCOLCE2, PPM1H, ENSG00000267472, RAET1E-AS1, CCDC15, ARMC2, ZNF718, ENSG00000255835, TGFB1, ETNK1-DT, LOC101929657, COLGALT1, BTBD8,
ENSG00000225122, PIGO-AS1, RPS27, RNVU1-26, NKRF, ACTMAP, CYB561, ENSG00000227907, DMAP1, RANBP2, NFE2L1-DT, DHFR2, ENSG00000280351, ETFA, KCNA6-AS1, FAM53B, B3GALT6, RHOT1, AL138831.1, XIAP, KLK15, LINC02453, MAFG-AS1, ENSG00000279369, SPHK1,
AP001099.1, COL2A1, TWIST2, EIF4E3, COPS8, SVOP, SUPT16H, AL080276.2, ACOT8, PRKDC, ENSG00000279119, SEC31A, ABT1, CFAP95-DT, POM121L2, ENSG00000279799, KIF18B, SMC1B, GNRHR2, AC011601.1, AC034102.3, ZNF576, EIF2AK3, RNU5E-6P, AC016831.1,
EFNA1, KPNA4, LRRC49, ADAT1, FAR2P2, IMPA1, ING2-DT, ENSG00000167807, SPRYD7, THOC6, SLC22A7, CLDND2, ZNF641, CPD, AKR7A2, DPYSL4, AC105275.2, RUSC1, RBM19, ENSG00000276805, ENSG00000279126, FAM178B, ABCD4, GTF2I, SNORD32A,
PIWIL2, Z98752.4, TMEM191B, LINC02476, VGLL4, PDAP1, TRIB3, ENSG00000282502, DNM1, TWNK, ST7-OT4, ENSG00000254791, ZNF233, PGK1, SLC25A10, ENSG00000230227, ENSG00000231703, GFPT2, NTAN1, TCTA, USP7, ZNF32, LINC02615, ST6GALNAC2, DPEP1,
ENSG00000260213, KATNB1, ENSG00000225446, AC073343.2, ENSG00000280417, DIDO1, ARHGAP27P1-BPTFP1-KPNA2P3, ENSG00000279861, ENSG00000234775, RB1-DT, NMUR1, HOXD11, ENSG00000261727, CSPG4, CTSB, GRM4, STRN3, ENSG00000270177, NUDT12, METTL6, RRP7BP, TIE1, H2BC2P, TENT5C, ZNF490,
CTSD, EIF1AX, ENSG00000263627, KDELR1, SLC30A7, CTNND2, ENSG00000267764, ENSG00000279227, LHX8, RTTN, NRIP1, GPN2, ENSG00000197182, MOAP1, DKC1, CHRNA1, SUFU, AL445645.1, PRODHLP, CBX3P2, CFAP70, ENSG00000276963, RNF4, OFD1, KRTAP5-AS1,
ATF7IP2, CTTN, PSEN1, GLB1, TCEANC, ENSG00000239523, STX6, ERCC8, BMP6, ACP5, VPS35, LMBRD1, HACD3, LZTFL1, SULT6B1, GABPB2, ZNF514, ADRA2B, MTMR9LP, COQ2, ZBTB45, EEF1G, MAP3K10, AC147067.1, ACSL1,
EIF2B5, HSPA13, TNFRSF10B-AS1, ATOH8, PLAC9P1, ENSG00000264772, INVS, ZBTB39, CSRP2, SMIM24, CXCL1, ATP11A, FOSL2, IMP4, RASSF5, ENSG00000266441, REDIC1, CSRNP2, CD151, AC010907.2, PTBP1, TMPRSS4, H4C2, DLG5, ENSG00000228801,
AL136172.1, ENSG00000246100, ENSG00000254732, AP1M1, ENSG00000240875, PPP1R35-AS1, TPPP3, ATF7IP, ENSG00000248996, PON3, SLC25A40, SNX5, GXYLT1, SP3, AP001496.2, MIF, CD58, APLP2, TMPPE, GORASP2, TMED10, C11orf86, ENSG00000269921, ADAM12, RPLP1,
RPS15P9, ENSG00000280571, ARMC8, ENSG00000273047, LOC124900637, NIPA2, CANX, LHX3, ENSG00000164053, ROBO2, POPDC1-AS1, ENKUR, LARS2, LAMTOR2, LATS2, C2CD2L, COX7A2L, AC068831.6, JPX, AC006974.2, MUTYH, RPL22, TAF13, USP44, ENSG00000255050,
ENSG00000248235, EEA1, SAP18, ENSG00000232046, ERP29, ENSG00000267751, ENSG00000275198, MINDY1, ENSG00000249673, RNF19A, SLC22A3, LOC124903667, REST, ANKRD45, AC108142.1, NLGN1, QPCT, NAP1L4, IK, DNTTIP2, GGCTP1, ENSG00000232445, CFLAR, AC012313.7, RNU6-8,
TIMM23B, CHRNA5, HSD17B12, FIRRE, CSTF1, DCXR-DT, GDPGP1, ENSG00000278050, AP2M1, PPOX, DHTKD1, ENSG00000182814, ZNF212, CYP1B1, PIK3C2B, MCU, ABCG4, C21orf91, YPEL2, PTPN3, GLCE, MEPCE, BEST3, FAM110A, ZDHHC17,
PURB, TMLHE, ENSG00000241529, CBX4, MED16, PLA2G4C, AC118553.1, CEP43, SLC67A1-AS, SPIN3, LOC93429, GRINA, TCF7L2, ZNF860, ENSG00000254633, ACOT13, NUDT5, AC067930.1, MSANTD4, HCG15, HDAC7, YDJC, DOCK9, AP001107.3, UNC79,
ENSG00000229291, SIRT3, ENSG00000268858, ENSG00000252850, HHAT, HMGA1, C22orf23, STIM2, AC005486.1, CDC14B, PKM, GOLGA5, YWHAQ, RNU1-2, AC005779.2, LIX1L-AS1, ING1, TNRC18, LINC01257, GRTP1, FLYWCH2, RPSAP31, LSM4, RMC1, SKAP1,
FAAP24, B3GALNT2, EPSTI1, GRB2, MTG2, SLC9A1, RPL18, CDHR2, MIR208A, FECH, EPM2A, HECA, ESPNL, SOS2, TRPC4AP, PLA2G15, DOCK5, FKTN-AS1, UBL3, LIME1, TOR1B, STAT3, SLC39A3, MN1, SLC1A5,
AGPAT1, TRAF5, CFAP100, EIF4H, ENSG00000231471, RPAP2, ZNF644, BCL2L1, CRCP, PIEZO1, CSGALNACT1, LMCD1, AC131235.3, NRXN2, ZNF429, C2, ACTR3C, HERPUD2, RPS4XP16, TSNAX-DT, SKA3, RPS20P15, LCLAT1, ATP5PD, MIB1,
VPS13D, SMIM14, ANKRD40, ENSG00000246877, NME6, GALR1, DDB2, XAB2, AL360012.1, RMRP, AL132642.1, LOC101928525, KLHL8, ENSG00000235113, AC144836.1, LINC02747, ENSG00000256377, ENSG00000249741, ARHGAP22, AJUBA, AC145285.3, STXBP5L, TUBB4B, FHOD1, ATP5MF,
CARD9, Z99774.1, SMAD2, FOSL1, NOTUM, NKAIN4, CACYBP, ENSG00000184414, ZNF260, LINC01446, ENSG00000273677, SUCLG1, AC073046.1, GALK1, MAGI2-AS3, BTG2, CCNDBP1, AL357314.1, SSH1, ENSG00000265342, HAGLR, SMARCAD1-DT, EDEM2, PRPF6, ENSG00000259609,
PIK3CA, SKP1, RRP15, FAHD2B, LAMP3, LEMD1, ENSG00000244649, OLFM1, CDK5RAP1, DIAPH2, CUL3, ENSG00000227110, HFE, HARS2, TRGV1, CCPG1, ZNF234, ENSG00000270419, NSMCE4A, PPP3CC, ENSG00000267767, MAG, NBEA, AL645941.1, PES1,
ENSG00000236514, LIN7B, WDR35-DT, HIST1H3B, ZNF473CR, FAM86KP, RAB3GAP2, SMIM15, ARFGEF1-DT, CRACDL, CYB5A, ENSG00000225238, MAVS, KRT87P, FBXO3, FAM174A, ARPC5L, ADCK1, CPNE3, ENSG00000255581, BMP8A, ATG9A, COX8A, TMEM39B, CCDC126,
DNM1P46, ILDR2, STK16, OGFR, LIG1, DDX60L, PPP1R2, ENSG00000239500, DIO1, TRPS1, MIR6816, DSTNP3, CHEK2, PELI3, DAPK2, CNIH4, ZNF529, FZD6, ENSG00000257921, ARAP1, DEPDC7, EMC9, FBL, RABGAP1L, SLC2A14,
FNDC5, KDM7A, STAMBP, CUL2, ARHGEF2-AS2, ZNF251, ENSG00000279075, MTCO1P47, RN7SL3, FAM149B1, SNRPE, PAF1, SLC18A2, MMP11, LRRCC1, HES1, PAOX, ERFE, HSPA9, TACR1, AP5Z1, ALAS1, NEK10, SMC3, HNRNPA0,
C9orf72, LOC105376350, PCYT1A, IGFBP4, RBM38, ZNF550, PRLR, LHX1, MRPL18, FLNA, ENSG00000250762, CDPF1, MIR7849, AC009522.1, CYP7B1, ACADL, SHF, PIP4K2C, YTHDF2, AFG3L1P, MRPS11, SLC4A10, PHKB, RPL21, TP53I3,
LRRC61, ENSG00000205360, POLR1A, RPTOR, RPL39, ACOT9, AC080013.5, RAB11B, FAM114A1, ENSG00000158747, ENSG00000214077, CDC5L, TRIM15, ENSG00000187988, MYO19, LCE2A, RNF25, RNF169, AC068724.1, FAT3, ENSG00000236894, GOPC, ZNF133, AC007637.1, AL731577.2,
AP5B1, IDH1-AS1, SEC61B, ALDH3B2, DARS1-AS1, AC092634.4, ATXN2, ENSG00000242759, VSTM5, TESK1, SURF1, SH3TC2-DT, GPRC5C, ARMH3, BCAN-AS2, RBM4B, SNHG19, SLC31A2, LUC7L3, LRRC8A, MIR574, RNF26, WDR89, C4orf33, ENSG00000233937,
SLC6A11, SMAD9, CPVL, TMEM220-AS1, IDUA, OR2W1-AS1, SOCS6, BRD9, ELMOD2, RN7SKP114, FZD2, DCLRE1C, MLKL, CEMP1, FTH1, ENSG00000227398, MOB1A, MIR1284, WFS1, ELP3, RIMOC1, TARS3, PROM1, CENPT, AC009495.3,
TIMM13, PTMA, NDUFA6, ENSG00000280163, HSPA2, PPP1R3D, TRMT10C, DDHD1, ENSG00000273179, FBXO6, KPNB1, ZNF691-DT, SPIRE1, SMURF1, ENSG00000236969, PKNOX2-DT, ZDHHC7, PLAT, ENSG00000270673, MORF4L1, CGREF1, AC092720.1, RNF44, C1orf105, SH3GLB2,
BAIAP3, ENSG00000214369, CDC7, RPL34-DT, DMTF1-AS1, DACT1, AL121672.3, HAS3, TTPAL, CRLS1, RNF38, CFTR, RNF207, ENSG00000265982, YTHDF1P1, EHD3, Metazoa_SRP, TDRKH-AS1, SPIN1, MTERF3, ENSG00000279539, CEBPB-AS1, ANKRD52, NEIL2, HMX2,
ESD, TRPM3, ZNHIT6, DLG3, SBF1, ADGRB2, KCNAB1, CLDN14-AS1, MTHFD2P7, ZEB1-AS1, ECI2, MELTF-AS1, GTPBP6, ZBTB6, MMP16, ALKBH3, MUC3A, ZNF263, ENSG00000267750, STARD3, MAGOH, FBXW5, ENSG00000250692, GLUD1, C11orf52,
ENSG00000248925, SIGLEC17P, CTDP1-DT, SLC15A4, ARHGEF10L, AL358472.3, WDR83, SLC39A10, ZNF598, RAPGEFL1, CTBP1-DT, GLIPR2, PNMA5, ZNF726, SEC16A, CCDC144NL, RN7SKP273, SLC25A15, EEPD1, CHAC2, CWF19L1, ATP7A, AC135050.5, EXOC3, LINC01558,
GLTC1, TEX14BP, AP2B1, GUSBP11, ZNF143, MAML1, RASGEF1A, NOL6, ENSG00000272677, USP48, FOXD3, PHACTR1, AC022154.1, SNUPN, ENSG00000247373, AL031665.2, MAT1A, ENSG00000260475, GTF2H5, EP300, TUBG2, WDR90, NOP9, TUFT1, NBPF15,
ENSG00000251569, TPRKB, ENSG00000269145, ENSG00000259003, CACNB2, MAST2, FLG-AS1, DPCD, CILP2, RAP1GAP, PTDSS1, AC073896.4, ENSG00000273536, ENSG00000280987, THAP11, ENOSF1, ZFP36, ANKRD16, PDCD6, SLC41A1, ECRG4, ZFP3, CLTCL1, FOXC1, ENSG00000137843,
NADK2, AC114489.1, KCNIP3, RPS10, ANKHD1-EIF4EBP3, ZNF613, TNNI2, GSDMD, ENSG00000230521, ENSG00000229539, WSCD1, GLE1, SLC38A12, ZNF8, PROSER2, OBSL1, LOC105372435, CACNB4, ELL2, RAB30, KANK2, CRACR2B, OLMALINC, ZNF23, ESAM-AS1,
MIR301B, CNOT1, YWHAZ, ENSG00000229582, LINC01270, KSR1, ZNF182, LNCATV, LRRC71, ENSG00000213234, AC067930.3, SRC, NIBAN1, LEKR1, ENSG00000256906, AL356652.1, TMEM169, ENSG00000282836, HACE1, VPS54, OSGEPL1, AC084018.1, CSRP1, ZNF891, ZNF595,
ENSG00000251250, ENSG00000253549, GDI1, MAPK1IP1L, FH, ENSG00000259461, ACADS, ENSG00000259755, CXorf65, CNTNAP5, KBTBD6-DT, RNASEH2C, SDHAP2, SPRY1, XPO7, ZBED5-AS1, NOA1, DDN, H2BC7, TMEM72-AS1, QSOX2, AKT1S1, TREML2, CLMB, ZNF215,
LINC02734, IL40, ANKRD36C, GPALPP1, AC005261.2, PRKCE, KCNG1, ZNF284, ENSG00000229590, CA2, TSEN2, COQ5, RRP8, RNF138, PDXP-DT, RIC1, TRPM2, SNHG3, BLOC1S2, LINC02473, AKR1A1, UBE3A, ENSG00000279742, GMPR, GLI3,
SPATS1, NFU1, LINC00471, CRISPLD2, C11orf21, LIN28B-AS1, UBE2V1, CPEB1, CEP162, KMT5B, PHF11, TDRD3, RADX, SLC38A4-AS1, ENSG00000232090, ACSL6, DCAF4L2, POLR3H, MAP3K3, ENSG00000262587, SLC27A3, ENSG00000258665, AGBL5, CORIN, FAR2,
KCNS2, PSMF1, GRAMD1B, AL122008.1, ZNF821, DACT3, SVIL, LOC100422399, TIGAR, CDK14, RBM10, SLC27A6, CHD5, RINT1, ENSG00000233492, AKAP1-DT, CPSF2, ENSG00000280233, VAX2, WARS2-AS1, TARS2, HPRT1, COL9A3, AC010761.5, GLP2R,
SF3B2, WBP11, ENSG00000236208, NCBP2, ZNF22, ENSG00000231304, RPL31P21, HEATR5A, C2CD4B, MAPK9, BAZ1A, ZWILCH, LOC124904535, FKBPL, AC134043.2, PRICKLE3, ZNF16, SLC16A10, PTGIR, TADA1, TMEM121, NEK1, PLCL2, ANGPTL4, HOMER3,
IFT81, ZNF134, ARF3, RAD54B, SACK1H, PRKD2, NCALD, WDR72, PLPP5, POLB, TMEM138, FNDC11, RARG, ZNHIT3, RCBTB1, TEX9, GLUL, ALKBH2, NR3C2, ENSG00000272617, PCDHGA8, UBN1, CHRDL1, TUBA3C, ZDHHC22,
RAB28, MMRN2, SMAP1, REC114, ATP5F1A, PEAR1, NFAT5, ICA1, PRR12, PRC1, CNOT12, CTSH, ENSG00000269303, IDH2, ARL2-SNX15, LANCL2, ZNF843, AL162171.1, LMO7-AS1, ANKRD19P, EMC7, MIR3939, SNX13, OXA1L-DT, UBE2Q1,
AC020612.3, XRCC4, OAZ3, ENSG00000266844, CFAP58-DT, AL451042.1, SLC16A5, ENSG00000213857, RAD51AP2, ENSG00000257818, AKIRIN1, METTL2B, MTX2, FNDC3B, ARHGEF9, ADD3, CCDC9B, H2BC16P, HMGN2, PRDM10-DT, KNCN, PALS1, AP000547.3, ZEB2-AS1, KIAA1614,
LGI2, ACTL6B, TSEN54, SEMA4F, SECISBP2L, CDR2, CALM2, HOMER1, NLRX1, SCLT1, PRAME, PATL2, NRP2, AC068418.1, CCNB1, TNFRSF9, H2BC1, PROM2, AC012150.1, ENSG00000271918, SMPD2, ERMAP, SLC39A13, BRAF, TONSL,
SPRED2, RETSAT, LRRC37A6P, EOGT, ARIH2OS, LUCAT1, TRIP11, LINC01144, RUFY2, PYGB, AC005920.1, SLC9D1, CNN1, AP000911.1, GTPBP1, CCDC121, HDAC3, FAM151B, HAS1, PDE3B, NRSN2, GPR63, RAET1K, ENSG00000233871, TGIF2-RAB5IF,
TOMM40L, NUTF2, ZSWIM2, ZNF557, NRDC, TAPBP, TUBGCP6, PAGE2B, RCAN3, ENSG00000251279, IGFBP7, PLIN2, ENSG00000278957, JPT1, AC006449.2, ICAM4, RNF180, SHLD2, MATN1, DLGAP5, PLVAP, DEUP1, TMEM9B, PTP4A1, FDPS,
EGR4, PACSIN2, CHMP1A, LINC00654, TCF4, GPC1, PACSIN1, ACVR2B-AS1, C11orf91, STX16, FAM228A, FAM124A, SOWAHD, ANKFN1, EIF6, SCN5A, SLC22A5, SNTB2, AL139420.2, EVC2, ZNF444, GBA2, DACT3-AS1, LYL1, LOC105274304,
CHAF1B, SNRPA1-DT, AL442128.2, VPS37C, BRSK1, CXXC4, MRPS34, MIR6720, FAM161A, KANSL3, ATP13A1, SLC2A1, TOMM5, AC026471.5, HMBS, ZNF20, PNRC1-DT, TSPAN17, LOC124900339, AOPEP, KRAS, BMAL1, SACK1G, PNPO, SSX9P,
MYO10, TMEM51-AS1, ALKBH6, FAM47E-STBD1, LINC-PINT, TCAIM, AGFG2, TXNDC11, RASSF1-AS1, NEUROG1, ARMCX1, ZNF449, MATN1-AS1, LOC105375589, NUDT17, ENSG00000271576, KLHL5, NEK4, TIMM10, NUP153, AL161668.1, GATAD2B, CTSO, SLC25A33, ENSG00000116957,
PVT1, TACC3, AC005785.1, PNPLA7, LGALS12, CENPS, ZNF654, PCDH1, LOC284798, PRX, NKD2, TCTN1, CEP170, KMT2A, GPCPD1, ZNF473, RPS5, ITPKC, 5S_rRNA, KHK, CHRNA9, NKAPD1, AGBL5-AS1, ENSG00000230530, MIR142HG

Factor: E2F6 (E2F transcription factor 6)
